Organism: Xenopus tropicalis
Source: Gene Ontology annotations
Aspect: molecular function
Evidence codes: IEA electronic annotation

Genes annotated directly: enables, IEA (4):
prdm6 kmt5c kmt5b kmt5a

GO term: histone H4K20 monomethyltransferase activity
Catalysis of the reaction: L-lysyl20-[histone H4] + S-adenosyl-L-methionine = H+ + N6-methyl-L-lysyl20-[histone H4] + S-adenosyl-L-homocysteine. This reaction is the addition of a methyl group to the unmethylated lysine residue at position 20 of histone H4, producing histone H4K20me.
Identifier: GO:0140944
Synonyms: histone H4K20 monomethylation; histone lysine N-monomethyltransferase activity (H4-K20 specific)
Parent terms: is a histone H4K20 methyltransferase activity
